# HMGXB3 (HMG-box containing 3)

Organism: Homo sapiens
Source: ChIP-Atlas target genes
Method: ChIP-seq peaks within 1 kb of the transcription start site, averaged over public experiments; at most 1,000 genes are listed

Genes ranked by mean peak score (1000):
NPAS4, HYDIN, XKR7, AZIN2, MNS1, IQSEC3, MRPL41, PRDM2, SSX2IP, PRPF40B, VRK1, EZH2, OSCP1, MORN4, CFAP43, CNOT6, METTL17, EFCAB14, CEP41, RER1, MORN1, MTFR2, VAMP7, PICK1, TULP3,
IMMP1L, ELP4, WAPL, TMEM217, TBC1D22B, CCDC66, ADD1, FAM204A, CKAP5, CCDC77, FAAP24, CEP89, OSBPL9, NEK10, ZDHHC16, EXOSC1, BUB1, CHCHD6, MRPS30, FBXO16, ZBTB9, VIRMA, CDC23, TCTN3, SARNP,
ORMDL2, XAB2, HNRNPAB, SNRPF, RERE, NAP1L4, PSMD4, IARS1, NUCKS1, MSTO1, POGLUT2, BIVM, ERAL1, CCNJ, LARS1, CTNND1, STIL, RPLP0, ANAPC5, ZNF526, DEDD2, RPS26, RPS2, ANKRD28, MIER1,
DNAI4, RECQL, GOLT1B, RTN4IP1, QRSL1, RPS5, UBR5, POC5, ETF1, CCDC30, TBL3, EEF1E1, CCDC89, ZKSCAN5, EXOSC2, FHIP1B, CYB5B, H2AZ2, NDUFAF2, ERCC8, LMO4, LSM10, ERICH1, SRP9, RFWD3,
TMPO, RBX1, CNEP1R1, HTR5A, HDGFL2, ARMC1, RRP9, PARP3, KLHDC10, RUFY1, FDPS, ZNF688, VEZT, FGD6, TBCC, BICRAL, ARRDC3, PHPT1, MED24, RAD51B, GOT1, YIPF4, GLRA1, FLACC1, ILF2,
TNRC6B, NDUFA2, IK, GPN3, FAM216A, AGPAT5, CHCHD3, PSMA3, AIRIM, PRR14, NCDN, KIAA0319L, PHB1, DDT, SF3B5, KIFBP, NMT1, DCAKD, CYCS, PSMD10, ATG4A, SSR3, CABIN1, RAD54L, TOMM40,
C16orf95, GTF2IRD1, TMEM94, L1CAM, LCMT1, DMXL1, KPNA4, MTRNR2L2, IBTK, H3-3B, SS18L2, NBR1, GSK3B, PKP4, CCDC148, DDTL, MTHFD1, BRK1, CAND1, PRMT5, BRCA1, BABAM1, FDXR, H2BC15, H2AC15,
NDUFB3, HYCC2, ATXN2L, MBNL1, SP2, FBXL20, PPIP5K1, MORF4L2, GAN, TNPO2, ZNF552, LUC7L2, HNRNPL, ZNF133, MZF1, NRL, SETDB2, CAB39L, KATNB1, ATF6B, CELSR3, PRPF40A, ARL6IP6, BARHL1, MTRNR2L8,
TPR, PCF11, RBL2, RAB37, WDPCP, MDH1, BPGM, TTC16, PTRH1, DNAJC12, ZNF8, CFAP36, F11R, EPHA10, SHC1, CKS1B, UPF2, PTPRA, CDCA8, SELENOF, HS2ST1, AIP, ZCCHC24, MVK, CPLX2,
TMEM256, CENPA, SNX13, RACGAP1, STARD3NL, DHTKD1, TICRR, ZNF254, SHB, ZMAT2, ACBD4, UBAP1, VCP, ACLY, TIAL1, SEL1L, H2BC13, H2AC13, G3BP1, SAP130, ZSWIM7, TTC19, SST, FGGY, HNRNPUL1,
TPM3, CBFA2T2, SKA2, PRR11, LHFPL5, ZNF549, CHGB, CHD9, MAPK8IP2, XRCC1, WDR6, PINLYP, CYB5R4, ZSWIM8, SLC39A3, PRDM10, SLC25A28, GTPBP3, YWHAB, SNAP25, ZNF48, SV2A, PIP4P1, KGD4, ZNF764,
ZNF747, PEX2, TMEM33, PPP2R1A, ZNF862, FAM185A, ZNF789, WDR36, SETD1B, GOLPH3L, NPPB, SRPRA, NEU1, ZNRF2, LRBA, HMGB1, ZC3H15, PDXP, AKR1B1, UNC80, HPCA, DCAF11, WDR81, IP6K1, CDC6,
RALGPS2, VWC2L, H3C4, H2BC7, H2AC7, PLA2G6, IPO4, ANKRD36C, TDP1, EFCAB11, ECSIT, GDAP1L1, ANKRD36, NCAPH, MLEC, WBP1, DNAJB4, UBE2S, SCNM1, LYSMD1, GGCT, GJA10, HACL2, PPWD1, CENPK,
GPANK1, CSNK2B, OGDHL, CEP97, DPY19L4, GOLGB1, STMN3, RUVBL1, EEFSEC, SRRM3, VGF, NDUFS8, RALGAPA2, PTPRN, ARID4A, MEN1, VPS50, HEPACAM2, BRD10, GRM1, BLOC1S5, ZNF57, ZNF555, DNAH6, H4C12,
TROAP, SVOP, ZNF14, PDE1C, SELENOK, EBP, ZNF343, GTF2B, TMEM183A, PEX3, ADAT2, SNAP23, SCGN, NUS1, MARCHF4, TOP2A, STX16, BRMS1L, RIDA, POP1, SUCO, NFYB, FLYWCH2, TMEM181, ANK1,
LINS1, ASB7, CTNNBL1, TAF6L, SPC25, RBM42, AARS2, TIMM44, CDC25B, ABCF2, IRF9, NRSN1, SEC22C, LOC389831, BBX, PNPO, TMEM231, PLEKHM3, HES3, FBXL17, SMG8, H1-2, ASPH, MSH5, NDUFAF5,
ESF1, USF3, ULK4, L3MBTL2, SLX1B, SLX1A, RRM1, BOLA2B, BOLA2-SMG1P6, BOLA2, GRM2, KBTBD8, CHRM4, ZNF189, MRPL50, ZWINT, TFDP2, JARID2, CALR, INTS5, TMEM242, ZNF304, GTF3C3, RPS7, PCIF1,
NME1-NME2, NME1, CDK5RAP1, RPS29, PPP2R5E, H2BC17, H2AC17, SLC12A5, NDUFA6, ZNF875, ZCCHC8, KCNH6, SLC33A1, MRPS15, CWC25, H2BC3, ACSL6, UBXN11, CCNT1, ETFDH, C4orf46, GBF1, SLC25A36, ATF4, WDR74,
MTMR4, SLC7A6OS, PRMT7, ACTL6B, JTB, MRPL44, PGBD4, EMC7, PDE4C, RBM48, PEX1, WTAP, SOD2, C2orf42, STAT3, FBXO46, CCDC59, WASHC2C, INTS12, GSTCD, DDX42, CCDC47, TEX2, ABT1, CDIP1,
TOX4, RAB2B, FDFT1, PABPN1, EDEM2, DNAJC6, SCAMP5, H4C11, LIN52, ALDH6A1, KIAA1586, DPEP2, PYCR3, CCDC92B, P4HB, MFF, PHF8, ATP5IF1, ELOC, SRCAP, LOC730183, KPNB1, MMP24, CWC22, C19orf53,
PIK3R3, RPL34, TMEM205, CCDC159, AMBP, MRPS18C, HELQ, TXNL4B, DHX38, E2F3, ZNF547, TRAPPC2B, NTSR2, ZBTB45, NDUFAF1, TPP2, SNRPB2, MED23, RAB5IF, POLR2J3, PLEKHH3, MTOR, ZBTB5, H4C3, WRNIP1,
APOLD1, MRPS23, TBC1D19, ZNF317, PDIA4, TMEM101, AAR2, KANSL3, CHGA, TRUB1, TPD52L2, CCNL1, RABGGTA, CCDC146, S100A8, HEATR5A, COX16, CENPF, POTEF, VPS72, CWF19L1, NEURL2, CTSA, DDX1, CPNE9,
GINS1, NOL8, CENPP, TJP2, PSMD3, FAM227B, DTWD1, BET1, CTXN2, SRFBP1, MNAT1, ZC3HC1, EMSY, MRPL16, HS3ST2, PTPN4, CHRNB2, SCFD1, IP6K2, NOL7, ZNF253, WDR53, FBXO45, LOC110384692, C4B_2,
C4B, C4A, PGBD5, DAXX, NUP93, NCK1, COPS7B, LEMD3, EIF2B3, MCM7, AP4M1, ZSCAN22, ZNF205, OGFOD1, NUDT21, TTC27, NUP153, IFT38, SLC30A6, DBT, VTA1, NMBR, PSMA2, MRPL32, TPGS1,
ARHGEF9, SRP54, UQCRC2, SRGAP2C, FRA10AC1, RUMY2, UBR2, SSBP1, DUS2, DDX28, CCNC, ERCC5, AP3S2, BAIAP2, KDM3A, ARL6IP1, SEC23B, NOC4L, DDX51, MRPL58, TFPT, PRPF31, FBRS, SEZ6, WDR11,
TTK, SF3B6, FAM228B, SEC14L1, TMA16, NARS1, CCDC174, MYO1E, EVI5, STIM1, DNAJC19, RPRM, LRRC59, CLNS1A, SAXO6, MVD, PIF1, NUF2, HEMK2, UCKL1, MBIP, ZMYND8, DCP1A, NUDT13, EXD2,
DCLRE1C, CLDND1, INVS, FASTKD1, ERP44, MITD1, KLF9, RUBCN, ZSCAN31, LAMTOR5, RBM14-RBM4, RBM14, ATP6V0E2, ZNF417, TACO1, ZNF165, RPL27, OS9, IDH3B, RRN3, KDM1A, GART, NDUFA12, MRPS31, SHMT1,
KRR1, MTHFD2, LDAH, ZNF285, TOP3B, TM9SF1, ZFP90, M6PR, KLRG1, COPS4, LRRC37A3, TRMT2B, GALK2, COPS2, RSPH1, YPEL5, CNOT1, SCLT1, RBM28, DNAJC14, C4orf33, PAQR4, DNAJC24, DCDC1, CPPED1,
MRPL39, ZNF554, STK40, GPR6, IMP4, VMA22, PRDX1, TSLIG3B, DTD2, AP5S1, AIG1, CSTF1, AURKA, ZSCAN5A, MFSD8, INTS3, NARF, COMMD9, MIS12, DERL2, BMS1, MAT2B, G6PC3, SLC30A9, RPLP1,
H3C3, CPNE4, PPIL3, NIF3L1, ZNF461, SF3A3, FEM1C, UTP11, MED11, DBI, C2orf76, LRIF1, FANCD2, TAF3, SLC24A1, ORMDL3, INTS14, PHKG2, IFT56, RBM45, KIF18B, KDM4D, GHITM, CWC15, ZNF460,
CCAR2, RAD54L2, MTF2, CRLS1, TMEM186, PMM2, ZNF785, MBTPS2, STAT1, CRH, CSTPP1, SLC35A3, WDTC1, GOT2, DMAP1, OXNAD1, MRPL53, DPH3, ZNF749, NDUFS3, KBTBD4, RPS6, KIF15, KIAA1143, OPRM1,
PWWP2A, MTIF2, MDP1, ACTR3, CCDC32, ZCCHC4, TEFM, CDK11A, DNM2, PRRG2, NOSIP, LTV1, MRPL21, IGHMBP2, RPL31, TTI2, NPDC1, GBA1, SPNS1, RPS13, DCAF10, INO80C, DSTYK, WDR89, SMIM12,
NOL10, THADA, SPEF1, DDX18, FAM53C, CDC25C, WFDC3, SUFU, DNTTIP1, ACTR1A, TMEM208, FBXL9P, METTL9, ARPP19, SPTLC1, RAD50, NOP16, HIGD2A, EIF3CL, EIF3C, PSMF1, MRPS16, SNRPB, DHX8, TIMM23,
COMMD1, CCT4, ARL14EP, AFTPH, RPL38, MINDY2, WDR48, TRIP4, SCN11A, RBBP9, MTERF2, ZC3H6, YARS1, S100PBP, RAD54B, TRDMT1, NSUN5, GRIA2, CHD8, PSMC3IP, NGDN, UQCC1, RPS3, MTR, BMAL1,
GTF3C5, PLPPR1, ZSCAN12, ALG10B, RMND5A, KIF3B, KDM2A, SIRT2, NFKBIB, CAMLG, TRMT61B, TM9SF4, TIMM10, CATSPERG, TARBP2, TTC5, BANP, SLC45A4, SLC44A1, NUP42, MRPL24, ZNF169, SPOP, POLDIP3, ABCC6,
ZGRF1, TRMO, LARP7, TRMT6, MCM8, SKP2, NOP14, LMBRD2, GRK4, HEXIM1, ZNF337, MOB4, ASF1A, RPA2, RANBP2, OPA1, SKAP2, SLC25A3, TAF11, RPL37A, PPP1R3D, FAM217B, DHRS4, CACNB4, THAP5,
DNAJB9, LMAN1, LOC112694756, KATNA1, CRADD, USP30, NUP54, NET1, PHF12, ZNF484, TTI1, RPRD1B, FITM2, FAM156B, FAM156A, FAM91A1, TMEM230, SUGP1, MAU2, RBM6, EXOSC6, PPOX, NCEH1, YIF1A, TIGD1,
EIF4E2, CDCA4, ZNF587, ZNF23, CITED2, THUMPD1, SIRT4, ANKRD36B, ACAA1, MARCHF11, ANKHD1-EIF4EBP3, ANKHD1, TPH2, PAGR1, FAN1, CCZ1B, SAR1B, PARG, RDH14, KCNH4, EFTUD2, DNAAF19, DMRT2, SF3B2, GOSR1,
SPAG16, SCG3, PAAF1, COA4, UBE2Z, SYP, FAM149B1, ECD, TBCCD1, MCOLN1, DNAJB11, ZNF501, THUMPD3, OTUD6B, EXOC2, RTEL1, PPRC1, PTCD1, CPSF4, MRPS14, IKZF3, GTF2H3, GSTA4, EIF2B1, E2F6,
UBQLN4, LAMTOR2, ZNF843, ACSL3, MCM3, ABCA3, CDC50A, SMIM26, MFAP3, FAM114A2, DNAJB5, RWDD1, P4HA1, SCAMP3, POLR3E, TANK, ANXA9, PDIK1L, BRF2, USP37, DDX19A, CNOT9, CLVS1, AP3B2, RSU1
